Organism: Homo sapiens
Source: ChEA3 tissue library, colon
Content: genes co-expressed with the factor in samples of this tissue

Co-expressed genes (300):
RIF1, BDP1, MGA, NAA25, ATR, TPR, TRIM33, SMARCAD1, CEP295, MDN1, UBE3A, KNL1, ZMYM1, PDS5A, ASCC3, VWA8, AHCTF1, UBR1, CAND1, G2E3, U2SURP, BRCA2, BCLAF1, ZNF644, AQR,
CEP192, ALMS1, MIS18BP1, ASPM, SENP6, MATR3, LRBA, ARID2, PCM1, SLF2, UBR5, TASOR2, CSPP1, UBA6, USP34, CEP290, RANBP2, ZBED6, ANAPC1, KRR1, RAD50, KIF20B, BRIP1, PHF3, ATRX,
SLK, MTREX, RAB3GAP2, MED13, ZGRF1, NBAS, INTS7, PHIP, CFAP97, NSD1, ATAD5, HECTD1, CPSF6, FANCM, ZNF680, MLH3, PPP1R9A, FAT1, ZFYVE16, TOPBP1, ZNF587B, HELLS, CLOCK, NAA15, INVS,
USP24, BRWD1, ICE2, THOC2, ZMYM4, MKLN1, ZBTB41, CENPE, PAXIP1, NAA35, TNPO1, TTF2, ZNF451, KIF24, RNF169, SCAF8, PBRM1, TPP2, GPR180, ERCC6L2, ZNF770, NFXL1, MYCBP2, ACACA, RLIM,
SRSF10, GMPS, ICE1, CRYZP1, CEP97, REV1, ZNF207, WAPL, CNOT7, HBS1L, TRPM7, NOC3L, CENPF, UTP20, NCKAP1, NUP205, RC3H2, RBAK, WDR36, WRN, ZNG1A, BTAF1, CDC40, VIRMA, TBL1XR1,
SMAD5, CLASP2, ZCCHC4, TTC21B, AASDH, RYK, FANCD2, RBM26, ELP2, WDFY3, XPO4, SMC5, ASB14, IARS1, PTCD3, AFG2A, DDX10, UTP25, USP25, TMPO, POLQ, ZFYVE9, TLK2, INO80, TGS1,
CEP78, MARCHF7, KNTC1, HAUS6, VPS13A, ZNF594, SASS6, GNPDA2, EDRF1, NEDD1, USP47, NEMF, RAPGEF6, PRP4K, CPAP, NHLRC2, BRAF, DICER1, LRP6, ARHGEF12, BBX, CHD1, RO60, FAN1, RAD18,
CDC73, TASOR, LRRC58, CCP110, CHML, HEATR1, TEX10, EXOC5, CLPX, CEP120, CEP152, SP3, POLA1, PTAR1, NF1, TP53BP1, PAXBP1, DIS3, BRCA1, TUT4, KIF14, ZBTB35, DEPDC1, NUP107, TNKS,
CCDC66, SPICE1, ECPAS, MCM8, FAM204A, DNAJB14, RBM15, YEATS2, SMC6, ZNF236, LMBR1, KIF18A, PIK3C2A, GTF3C3, MED13L, SREK1, FKTN, TTC3, RBL1, BPTF, KDM5A, SRBD1, HNRNPR, REPS1, PHF14,
ZNF616, FUBP1, ETAA1, FIRRM, ZNF460, DPY19L4, CDC42BPA, SMC3, FAF1, RBM12, TRIP12, MBTD1, NUP155, ATAD1, MAP3K4, ZNF280C, CLDN20, CIP2A, QTRT2, PARPBP, ZNF623, SLC25A36, RPS6KB1, OPA1, KLHL23,
RP11-210N13.1, SCLT1, UHMK1, PPP6R3, MET, ZNF121, ADAM22, CAPRIN1, UBN2, MAP3K7, PARD3, MPHOSPH9, XPO1, ZNF148, SETX, NUP160, CPLANE1, MLLT10, MYO9A, CENPC, ESCO2, SACS, MTF2, ERCC6, LARS1,
MTMR9, DNM1L, WDR11, NUP133, WDR3, MIB1, ZNF252P, NUCKS1, ZNF484, ZNF286A, CHEK1, KICS2, TMED8, CEP83, SF3B3, RPRD1A, BIRC6, VPS41, PLK4, TXNRD3, DCLRE1A, MSH3, CHD6, TMEM161B, NCBP1

Transcription factor: ZZZ3 (zinc finger ZZ-type containing 3)
